Structure: suprachiasmatic nucleus
Species: Mus musculus
Database: Alliance of Genome Resources curated wild-type expression
Identifier: EMAPA:35841
Parent terms: is a brain nucleus; part of hypothalamus medial zone
Aspect: anatomical structure

Genes expressed here (56):
- Ankfn1 (ankyrin-repeat and fibronectin type III domain containing 1): (TS28, RNA in situ); (TS28, knock-in reporter)
- Avp (arginine vasopressin): (TS26, immunohistochemistry) PMID:33504846; (TS25, RNA in situ) PMID:21525287; 6 more
- Btg2 (BTG anti-proliferation factor 2): (TS28, RNA in situ) PMID:18195048
- Cygb (cytoglobin): (TS28, RNA in situ) PMID:16899760
- Dlx2 (distal-less homeobox 2): (TS27, RNA in situ) PMID:21525287; (TS26, RNA in situ) PMID:21525287; 1 more
- Dlx5 (distal-less homeobox 5): (TS27, RNA in situ) PMID:21525287
- Efna5 (ephrin A5): (TS28, RNA in situ) PMID:10781950
- Eva1c (eva-1 homolog C): (TS25, immunohistochemistry) PMID:24040182; (TS28, immunohistochemistry) PMID:24040182; 1 more
- Flt3 (FMS-like tyrosine kinase 3): (TS28, RNA in situ) PMID:7917833
- Fos (Fos proto-oncogene, AP-1 transcription factor subunit): (TS27, immunohistochemistry) PMID:33504846; (TS26, immunohistochemistry) PMID:33504846
- Gabre (gamma-aminobutyric acid (GABA) A receptor, subunit epsilon): (TS28, immunohistochemistry) PMID:10022198; (TS27, immunohistochemistry) PMID:10022198
- Gad1 (glutamate decarboxylase 1): (TS28, RNA in situ) PMID:25322942
- Gzmk (granzyme K): (TS28, RNA in situ) PMID:10407175
- Hmx3 (H6 homeobox 3): (TS27, RNA in situ) PMID:21525287
- Lhx1 (LIM homeobox protein 1): (TS25, RNA in situ) PMID:21525287; (TS28, RNA in situ) PMID:21525287; 2 more
- Lhx9 (LIM homeobox protein 9): (TS27, RNA in situ) PMID:21525287
- Lsamp (limbic system-associated membrane protein): (TS28, knock-in reporter) PMID:24633737
- Mir7-1 (microRNA 7-1): (TS24, RNA in situ) PMID:30578296; (TS27, RNA in situ) PMID:30578296
- Mir7-2 (microRNA 7-2): (TS27, RNA in situ) PMID:30578296; (TS24, RNA in situ) PMID:30578296
- Mir7b (microRNA 7b): (TS27, RNA in situ) PMID:30578296
- Ndn (necdin, MAGE family member): (TS28, immunohistochemistry) PMID:24039599; (TS25, immunohistochemistry) PMID:14643685
- Nos1 (nitric oxide synthase 1, neuronal): (TS27, immunohistochemistry) PMID:22262671
- Npy1r (neuropeptide Y receptor Y1): (TS28, RNA in situ) PMID:9722158
- Nr4a1 (nuclear receptor subfamily 4, group A, member 1): (TS26, RNA in situ) PMID:21525287; (TS28, RNA in situ) PMID:21525287; 1 more
- Olig2 (oligodendrocyte transcription factor 2): (TS27, RNA in situ) PMID:21525287
- Opn4 (opsin 4 (melanopsin)): (TS27, knock-in reporter) PMID:21418557; (TS28, knock-in reporter) PMID:21418557; 1 more
- Oxt (oxytocin): (TS27, immunohistochemistry) PMID:33990685; (TS28, immunohistochemistry) PMID:33990685
- Peg3 (paternally expressed 3): (TS27, RNA in situ) PMID:21525287
- Per1 (period circadian clock 1): (TS28, RNA in situ) PMID:21525287
- Pou2f2 (POU domain, class 2, transcription factor 2): (TS27, RNA in situ) PMID:21525287; (TS26, RNA in situ) PMID:21525287
- Prkaca (protein kinase, cAMP dependent, catalytic, alpha): (TS28, RNA in situ) PMID:2619996
- Prkacb (protein kinase, cAMP dependent, catalytic, beta): (TS28, RNA in situ) PMID:2619996
- Prkar1a (protein kinase, cAMP dependent regulatory, type I, alpha): (TS28, RNA in situ) PMID:2619996
- Prkar1b (protein kinase, cAMP dependent regulatory, type I beta): (TS28, RNA in situ) PMID:2619996
- Prkar2a (protein kinase, cAMP dependent regulatory, type II alpha): (TS28, RNA in situ) PMID:2619996
- Prkar2b (protein kinase, cAMP dependent regulatory, type II beta): (TS28, RNA in situ) PMID:2619996
- Prokr2 (prokineticin receptor 2): (TS28, RNA in situ) PMID:16537498
- Rora (RAR-related orphan receptor alpha): (TS25, RNA in situ) PMID:21525287; (TS28, immunohistochemistry) PMID:14966198; 5 more
- Rorb (RAR-related orphan receptor beta): (TS28, RNA in situ) PMID:14966198; (TS28, RNA in situ) PMID:21525287; 2 more
- Six3 (sine oculis-related homeobox 3): (TS26, RNA in situ) PMID:21525287; (TS28, RNA in situ) PMID:21525287; 2 more
- Six6 (sine oculis-related homeobox 6): (TS28, RNA in situ) PMID:15973738; (TS27, RNA in situ) PMID:21525287; 1 more
- Slc17a5 (solute carrier family 17 (anion/sugar transporter), member 5): (TS28, immunohistochemistry) PMID:16023578
- Sox14 (SRY (sex determining region Y)-box 14): (TS27, RNA in situ) PMID:21525287
- Sox2 (SRY (sex determining region Y)-box 2): (TS26, RNA in situ) PMID:21525287; (TS28, RNA in situ) PMID:21525287; 1 more
- Sox3 (SRY (sex determining region Y)-box 3): (TS28, immunohistochemistry) PMID:23665444; (TS28, RNA in situ) PMID:23665444
- Sox5 (SRY (sex determining region Y)-box 5): (TS27, RNA in situ) PMID:21525287
- Stk17b (serine/threonine kinase 17b (apoptosis-inducing)): (TS28, RNA in situ) PMID:16517594
- Sv2a (synaptic vesicle glycoprotein 2a): (TS26, immunohistochemistry) PMID:23937191; (TS28, immunohistochemistry) PMID:23937191; 1 more
- Tcf12 (transcription factor 12): (TS27, RNA in situ) PMID:21525287
- Timeless (timeless circadian clock 1): (TS28, RNA in situ) PMID:9891984; (TS28, RNA in situ) PMID:9856465; 1 more
- Tipin (timeless interacting protein): (TS28, RNA in situ) PMID:12875843
- Tspyl2 (TSPY-like 2): (TS28, immunohistochemistry) PMID:16374801; (TS28, RNA in situ) PMID:16374801
- Vax1 (ventral anterior homeobox 1): (TS28, RNA in situ) PMID:21525287; (TS27, RNA in situ) PMID:21525287
- Vip (vasoactive intestinal polypeptide): (TS26, RNA in situ) PMID:21525287; (TS28, RNA in situ) PMID:21525287; 1 more
- Zfhx2 (zinc finger homeobox 2): (TS28, immunohistochemistry) PMID:23300874
- Zfhx3 (zinc finger homeobox 3): (TS28, RNA in situ) PMID:21525287; (TS26, RNA in situ) PMID:21525287; 1 more
